Transcription factor: ZNF652 (zinc finger protein 652)
Species: Homo sapiens
Database: ChEA3 tissue library, muscle
Content: genes co-expressed with the factor in samples of this tissue

Co-expressed genes (300):
LCOR ASH1L BRD10 NHLRC2 POU2F1 SNX27 UBN2 TNRC6B RALGAPA1 RC3H1 KMT2C NFIA BRWD1 SETD2 LNPEP GPATCH2L PHC3 ATF7IP WDR7 PIAS2 BLTP1 MDM4 ZNF407 MBD5 INO80D
ELF2 N4BP2L2 PCM1 BAZ2B ARIH1 BPTF ZBTB37 MTPAP TUT4 ELK4 MED13 ZC3H6 ZBTB20 HOOK3 TTBK2 MED13L ZNF780B ARID1B LRIG2 DMD HELZ HIPK3 SMAD4 AKAP9 VPS13D
SETBP1 TCP11L2 MYO9A CEP350 ZNF808 ZNF236 CRYBG3 ZNF33A ATAD2B LONP2 ZNF782 CACUL1 ACOX1 AFF1 NBEA DNHD1 UBR2 RP11-213G2.3 USP34 ALMS1 CDKAL1 VPS13C KANSL1 NCOR1 FBXL20
ZNF91 ANKAR ATXN7 DYRK1A PPP1R9A MARCHF6 TDRD3 KANSL1L GAPVD1 ARID2 ZNF248 CLASP1 DICER1 MGA AGO3 MRTFB USP24 ZNF573 PTPN4 HMBOX1 SLMAP TET2 PLEKHM3 VPS13A ANKRD12
TAS2R30 KAT6A KLHL24 MLH3 SNX13 MTR LRRC37A2 TTN CHD9 SENP6 RICTOR PPARGC1B RREB1 ZNF264 BRAF ZNF292 GIGYF2 LRP6 ATXN1 EMSY TNRC6C BICRAL EPC1 ZNF814 USF3
ZNF552 MKLN1 ZNF507 NAA25 RP11-1023L17.1 RRP8 SCAF8 ATG2B HECTD4 PCNX1 ARHGAP5 HERC1 PPP6R3 TOGARAM1 PHIP CLASP2 SPATA31G1 ZFX USP31 ZNF546 INSR ZBTB25 USP15 HECTD1 FBXL4
ZNF250 IKZF2 PTBP2 MPV17L CNOT4 ZNF460 FAM135A BIRC6 CCDC66 SOX6 B3GALNT2 SCAF11 ZNF398 HYCC2 OTUD7B SPG11 ZBTB44 CARF PCMTD1 MRPS30 PURA KAT6B ZNF44 RBM41 APC
RNF180 DMXL1 ZBED6 PCF11 GOLGA4 RBM15 RMND5A ICE2 AC096949.1 ACVR2B XPNPEP3 MAPKAPK5 USP47 PDE4D PCCA CARINH BCLAF3 PHF3 LIFR ROCK2 DOP1A LRCH3 SHPRH CPLANE1 NCOA2
ZNF776 ZNF587B SLC60A2 MLANA ZNF638 TULP4 EPS15 GPBP1L1 KMT2A ARL17B SYNE2 RSBN1L TMEM14EP MDN1 ZNF233 BMPR1A UBR5 RALGAPA2 RP11-274B21.1 AKAP6 FBXW7 PPM1L MGAT4A RAB11FIP1P1 RBSN
GPLD1 RNF169 RFX7 ZNF644 VCPIP1 PARD3 GDAP2 NR2C2 ANKRD36 DENND1B RP11-454F8.2 GPR155 WDR33 HIPK1 ANO6 YAF2 NOL9 RFX3 LIG3 ZNF510 DDI2 ACAP1 CAMSAP2 FAM76A OXNAD1
DDX6 RAB21 NIPBL MBNL1 SSBP2 CLOCK RP11-177N22.2 TFDP2 RP11-9J18.1 NRDE2 RIF1 PRH2 C6orf163 CENPC CLIP1 HDAC9 ZNF548 JMY UBE3A ATP8A2P2 BTBD18 SPPL2A SSH2 DPH6 ANKRD26
SP4 UVRAG ZFYVE26 PYGO1 CIITA AC002366.3 ERCC6L2 TSPYL6 SMG1P1 MAP3K2 ASXL2 RORA ATRX BMP2KL KIAA0232 AC013461.1 ZNF543 ZNF606 RP11-33B1.1 SAR1B ZNF721 PEX1 REV1 NEB DOCK4
